Organism: Homo sapiens
Source: miEAA, miRWalk GO mature

microRNAs (11):
hsa-miR-148b-3p, hsa-miR-16-5p, hsa-miR-19b-1-5p, hsa-miR-200b-3p, hsa-miR-200c-3p, hsa-miR-29a-3p, hsa-miR-335-5p, hsa-miR-346, hsa-miR-424-5p, hsa-miR-484, hsa-miR-505-3p

microRNA set: GO0035584 calcium mediated signaling using intracellular calcium source
